Organism: Macaca mulatta
Source: Gene Ontology annotations
Aspect: biological process
Evidence codes: IEA electronic annotation

Genes annotated directly (1):
- ZIC3 (Zic family member 3): involved in, IEA

Further genes annotated to more specific terms (1):
- PTCH1 (patched 1)

GO term: neural plate development
The process whose specific outcome is the progression of the neural plate over time, from its formation to the mature structure. The neural plate is a flat, thickened layer of ectodermal cells. The underlying dorsal mesoderm signals the ectodermal cells above it to elongate into columnar neural plate cells. The neural plate subsequently develops into the neural tube, which gives rise to the central nervous system.
Identifier: GO:0001840
Parent terms: is a epithelium development; part of chordate embryonic development
Child terms with annotated genes: neural plate axis specification (1)
